# Hydrops-lactic acidosis-sideroblastic anemia-multisystemic failure syndrome ORPHA:528091

Organism: Homo sapiens
Source: Enrichr library Orphanet Augmented 2021
Set type: genes associated with a disease
Resource: http://www.orphadata.org/

Genes (101):
RRM1 TEDC2 WDR77 XPO5 UCK2 STIP1 NUP188 DLAT NUP205 POLA1 POLR1B TSR1 ACLY CSE1L EIF4G1 GEMIN4 NUP133 TWNK AARS1 DHX9 DNAAF5 RRP1B DHX30 ABCF2 EPRS1
BMS1 MYBBP1A PDCD11 IPO5 CAD ELAC2 DCAF1 NAT10 VARS1 PFAS DDX31 GART RPAP1 HYOU1 EARS2 CCT3 TRAP1 PARP1 DDB1 TTI1 MARS2 TNPO3 NOLC1 TRAIP TIMELESS
AHCY CAPRIN1 TMEM177 GTF3C4 LETM1 UBFD1 WDR5 NLE1 NDC1 HEATR1 FKBP4 PAICS URB2 BYSL SF3B3 MTOR IPO9 SSRP1 INCENP DNAJC11 LMNB2 CKAP5 IARS2 PPIL1 POLR3A
LRPPRC KPNB1 CDC25A AARS2 USP5 IARS1 HSPD1 GEMIN5 POLR3B DARS2 MRPS27 IMMT GCN1 CTPS1 CDC23 HSPA9 AFG3L2 CLPB ALDH18A1 LARS2 MCM4 POLR1A SUPT16H PRMT5 HSP90AB1
BEND3
